Organism: Homo sapiens
Source: Harmonizome dataset PFOCR Pathway Figure Associations 2023
Set type: pathway

Genes (11):
BAX, COL11A2, TNF, CARD8, NLRP1, CASP10, CASP9, AVEN, CST5, BAD, SRPX

Gene set: PMC2844056__F7
Genes involved in cell-cell signaling significantly associated with ERbreast cancer cells in response to AA (Pathway Figure Optical Character Recognition, )
Study: PMC2844056
Link: https://pfocr.wikipathways.org/figures/PMC2844056__F7.html
